Disease: hereditary spastic paraplegia 3A
Species: Homo sapiens
Database: Alliance of Genome Resources disease annotations
Description: A hereditary spastic paraplegia that is characterized by lower limb weakness and spasticity that is generally non-progressive or extremely slow and has material basis in mutation in the ATL1 gene on chromosome 14q22.
Identifier: DOID:0110791
Synonyms: autosomal dominant familial spastic paraplegia 1; autosomal dominant spastic paraplegia 3; autosomal dominant spastic paraplegia type 3; FSP1; spastic paraplegia 3; spastic paraplegia 3A
Parent terms: is a autosomal dominant disease; is a hereditary spastic paraplegia
Evidence codes: IAGP association of genotype and phenotype; IEA electronic annotation

Associated genes (3):
- ATL1 (atlastin GTPase 1): implicated via orthology, IEA based on atl (Dme) | implicated, IAGP
- ATL2 (atlastin GTPase 2): implicated via orthology, IEA based on atl (Dme)
- ATL3 (atlastin GTPase 3): implicated via orthology, IEA based on atl (Dme)
